Relations of Homo sapiens HERC6 in curated interaction databases, through Pathway Commons

HERC6 interacts with ATF1 (BioGRID) [PMID 25192599]; FUS (BioGRID) [PMID 25192599]; HERC3 (BioGRID/HPRD) [PMID 18535780]; HERC4 (BioGRID/HPRD) [PMID 18535780]; HSP90AA1 (BioGRID) [PMID 22939624]; HSP90AB1 (IntAct) [PMID 22939624]; KCTD15 (BioGRID) [PMID 29665387]; LATS2 (IntAct/BioGRID) [PMID 32707033]; NME2 (BioGRID) [PMID 18535780]; NR3C1 (BioGRID) [PMID 31182584]; TP53 (BioGRID) [PMID 32807901]; UBE2L3 (BioGRID) [PMID 26949039, 29643511]; UBE2L6 (IntAct/BioGRID) [PMID 28514442, 33961781]; UBQLN2 (BioGRID) [PMID 18535780].